PMC9538974-JCB 202111137 TableS3.xlsx-AD16 EX527 Up Genes GO BP-Unnamed 137
Homo sapiens, Enrichr library Rummagene signatures

Study: PMC9538974
Set type: gene sets mined from supplementary tables of open-access papers
Resource: https://rummagene.com/

Labelled up (17):
- ANKRD27 (ankyrin repeat domain 27)
- ATP6V1C1 (ATPase H+ transporting V1 subunit C1)
- CACNB3 (calcium voltage-gated channel auxiliary subunit beta 3)
- ETV5 (ETS variant transcription factor 5)
- FBXW5 (F-box and WD repeat domain containing 5)
- LRRK1 (leucine rich repeat kinase 1)
- M6PR (mannose-6-phosphate receptor, cation dependent)
- MATN2 (matrilin 2)
- NPC1 (NPC intracellular cholesterol transporter 1)
- PLBD2 (phospholipase B domain containing 2)
- PPIF (peptidylprolyl isomerase F)
- SLC17A5 (solute carrier family 17 member 5)
- SPG11 (SPG11 vesicle trafficking associated, spatacsin)
- THBS2 (thrombospondin 2)
- TNK2 (tyrosine kinase non receptor 2)
- UNC5B (unc-5 netrin receptor B)
- VPS18 (VPS18 core subunit of CORVET and HOPS complexes)
